# MT-CO3

Organism: Homo sapiens
Source: miEAA, NPInter precursor

microRNAs (2):
hsa-mir-320a hsa-mir-26a-1
